Gene list: MKI67
Organism: Homo sapiens
Source: Harmonizome dataset MSigDB Cancer Gene Co-expression Modules
Set type: co-expressed gene
Association: gene-gene associations by co-expression of genes across collections of microarray samples
Measurement: gene expression by microarray or RNA-seq
marker of proliferation Ki-67. This gene encodes a nuclear protein that is associated with and may be necessary for cellular proliferation. Alternatively spliced transcript variants have been described. A related pseudogene exists on chromosome X. [provided by RefSeq, Mar 2009] (NCBI Entrez Gene Database, 4288)
Link: http://www.broadinstitute.org/gsea/msigdb/cards/GNF2_MKI67

Genes (28):
- ASPM (assembly factor for spindle microtubules)
- AURKA (aurora kinase A)
- BIRC5 (baculoviral IAP repeat containing 5)
- CCNA2 (cyclin A2)
- CDC20 (cell division cycle 20)
- CDK1 (cyclin dependent kinase 1)
- CENPA (centromere protein A)
- CENPE (centromere protein E)
- CENPF (centromere protein F)
- ESPL1 (extra spindle pole bodies like 1, separase)
- FOXM1 (forkhead box M1)
- HMMR (hyaluronan mediated motility receptor)
- KIF11 (kinesin family member 11)
- KIF18B (kinesin family member 18B)
- KIF20A (kinesin family member 20A)
- MELK (maternal embryonic leucine zipper kinase)
- MKI67 (marker of proliferation Ki-67)
- MT1JP (metallothionein 1J, pseudogene)
- NCAPD2 (non-SMC condensin I complex subunit D2)
- NCAPG (non-SMC condensin I complex subunit G)
- NUSAP1 (nucleolar and spindle associated protein 1)
- PCNA (proliferating cell nuclear antigen)
- RRM1 (ribonucleotide reductase catalytic subunit M1)
- RRM2 (ribonucleotide reductase regulatory subunit M2)
- TOP2A (DNA topoisomerase II alpha)
- TPX2 (TPX2 microtubule nucleation factor)
- UBE2C (ubiquitin conjugating enzyme E2 C)
- ZWINT (ZW10 interacting kinetochore protein)
